camptodactyly
Homo sapiens, Harmonizome dataset HPO Gene-Disease Associations

The distal interphalangeal joint and/or the proximal interphalangeal joint of the fingers or toes cannot be extended to 180 degrees by either active or passive extension. (Human Phenotype Ontology, HP_0012385)

Link: http://compbio.charite.de/hpoweb/showterm?id=HP:0012385
Set type: phenotype
Association: gene-phenotype associations by mapping disease genes to disease phenotypes
Measurement: association by data aggregation

Genes (158):
FGD1, IRF5, ERCC5, DHODH, FGFR2, PAX3, CTDP1, TPM2, CCR6, CHRND, TBX15, PHGDH, PORCN, NSD1, CDC6, COL6A3, LMBR1, MEGF8, CHRNA1, COL6A1, NOG, CCBE1, ORC4, NOD2, FLVCR1,
PEX5, NLRP3, CDT1, UBA1, TNNI2, TRPV4, BCOR, UPF3B, BPNT2, ORC6, ZDHHC9, XYLT1, BCR, SLC29A3, KDM5C, ARID1B, ERCC2, RUNX2, PHYH, LFNG, CHRNG, FBN1, ITGB4, COL11A2, SRCAP,
GJA1, DOK7, PRDM16, DPM1, ANTXR2, WNT5A, FAT4, EFNB1, DLL3, AMER1, SHH, RAB23, TBX2, ZMPSTE24, MMP2, TNNT3, POR, MAPK1, SLC26A2, MYBPC1, SALL1, ALX3, LAMC2, COL6A2, HLA-DRB1,
CANT1, KCNAB2, CLCF1, KAT6B, COL12A1, CAV1, GLI3, ACTG2, GABRD, MEGF10, SKI, ZC4H2, FERMT1, CRKL, SH3PXD2B, FLNA, TMEM70, TBX4, SMAD3, COL17A1, TGFBR1, TUBB3, SCARF2, CNTN1, OCRL,
SMOC1, TP63, EZH2, COL11A1, CCN6, ERCC6, MESP2, ORC1, SMAD4, TBX3, MED12, ECEL1, SLC35A3, MAFB, PEX7, GDF5, CRLF1, FGFR3, TGFBR2, LAMB3, NAA10, SATB2, SLC39A13, ADAMTSL2, MYH3,
GPC4, LIFR, DYM, FBN2, CCN2, SETBP1, HES7, EMG1, SLC16A2, ROR2, MBTPS2, CHST3, SPART, CDH3, PIEZO2, PQBP1, TCTN3, LMNA, PSMB8, ERCC1, ITCH, RAPSN, HOXD13, ASXL1, TRPS1,
L1CAM, PHF6, GPC3, IKBKG, KIAA0319L, PRG4, IGHMBP2, LAMA3
